D-ribitol-5-phosphate cytidylyltransferase activity
Sus scrofa, Gene Ontology annotations

Catalysis of the reaction: D-ribitol 5-phosphate + CTP = CDP-ribitol + diphosphate.

Identifier: GO:0047349
Synonyms: CTP:D-ribitol-5-phosphate cytidylyltransferase activity
Parent terms: is a cytidylyltransferase activity
Aspect: molecular function
Evidence codes: IBA biological aspect of ancestor; IEA electronic annotation

Genes annotated directly (1):
- CRPPA (CDP-L-ribitol pyrophosphorylase A): enables, IEA; IBA
